NCI-H835
Homo sapiens, Harmonizome dataset COSMIC Cell Line Gene Mutation Profiles

disease: carcinoid (Cell Line Ontology, CLO_0008120)

Set type: cell line
Association: gene-cell line associations by mutation of gene in cell line
Measurement: gene mutation by data aggregation

Genes (951):
CDC123, DAZL, SCUBE1, MTAP, TRMT2B, AADAT, PCDHB13, CREBBP, FAM169A, ATG4C, KRT5, SIGLEC16, COQ8A, SLC22A12, PPP1R12B, TRPM7, OR51H1, DIO2, BRCA1, MUC4, OR2L2, ADAMTSL1, OR10A5, PLAGL2, PCSK7,
RBM19, TP53, HTT, SLC41A2, LRRC43, NUP153, PREP, SMAD7, ALMS1, ITPK1, GYPE, POMT1, ATP13A5, WNK4, TENT4A, ZNF737, ACAN, LRRTM4, BTBD17, PTPRR, MFHAS1, ARID2, ZNF99, MSANTD1, ABCB11,
NUBP1, ZNF729, ZNF185, CD163, CTNND2, CDH13, CDHR2, FMO1, AQR, SNCB, NLRC4, VWDE, MAN2A2, TBC1D23, LAMA3, PLAT, RNF133, NUTM2D, ACACB, CDHR3, ATN1, LRRTM2, GLG1, ZNF419, PLXNB2,
CFAP65, CCDC144NL, PLSCR5, NUP155, PLA2R1, KBTBD7, FAM13B, PLXNA1, SEC22A, WEE2, USH2A, ALPK2, DSCAM, IFIT1B, SLC29A1, IDO1, ZAP70, MRPL34, ODAD3, ATP6V1H, PCSK5, GALK2, OTOG, COL12A1, GPR135,
ADAM2, ZNF628, KMT2C, JMJD1C, FLG, FRMPD3, SLC9A3, CFAP46, PLCB2, ADAMTS19, CHD3, CYP2F1, ROR2, ZNF423, JAG2, FPR1, ATP8B4, RTL1, DDX53, LRRK2, CNTN5, C3, CRTC3, ADCY5, NCAM2,
CACNA1C, SERPINB4, CNKSR1, OR10K1, TPTE2, DUSP5, GABRA5, MYO10, KNDC1, PCDHA3, UBR3, POM121L12, CD79B, ADGB, FBN2, MLF1, CALCOCO1, WDFY3, PSKH2, SLC6A11, MYOM3, LAMB4, MUC20, MCF2, CEL,
DOHH, ANKRD30B, ZNF600, UTS2B, CYP4F3, HSPB7, MYO9B, MYH4, OR5L1, FBN3, ITPR1, TMPRSS11B, SULF2, SLC15A5, GPRASP3, SYNDIG1L, CACHD1, CCDC88C, RET, ADAM21, SARDH, SYNE2, DHX29, CMYA5, SSC4D,
NPY1R, UBAP2, RECQL4, POTEI, EXOSC5, RSBN1L, CAMKV, EPB41L2, ADCY6, FBLN2, SEMA4C, APC2, DST, SH3RF2, FASTKD4, LRP1B, AHI1, TRPV5, PABIR3, GJA8, LILRB3, PRDM10, ESRP2, ITIH6, NLRX1,
BCL11A, SLC1A6, SDK1, P2RY10, SNX32, FLNB, NLGN4X, WDR53, PAK3, PCLO, MRPL44, PAPPA2, KLHL3, ZNF575, PEX2, SLC17A5, KLHL4, ATXN7L2, FBXO11, HS3ST5, C1QBP, ACTG1, PLCH1, DIP2A, KCNJ4,
AFF1, LCN1, DAPK1, COG5, GTF3C4, PTCH1, MBD5, NALCN, THOC2, ZNF84, OR2W3, LOXHD1, KLF17, AIRE, ASB10, ADGRG6, FRG1, SDHA, OR14I1, PARN, RAPGEF3, CD209, UCP2, PDGFRA, COL4A6,
CSPP1, PAX7, TRIM55, ZCCHC8, SYK, ALKBH1, GSTO2, ZNF721, PSG1, PAX6, DCAF8, HES3, TMEM150C, JCAD, SOHLH1, RBM28, UNKL, GABRB1, MBOAT4, VSTM2A, ZP4, SYT3, PCDHB3, MYOCD, CDH9,
KIAA1671, ZNF20, LPCAT2, GPAM, CD1A, WDR75, ANO1, ZNF256, BBX, MUC5B, STAG2, LRRC41, NPHP1, JADE3, SAGE1, CSMD2, ITPRIP, OR5D18, TCF4, MFN1, PRB2, EP400, CLVS1, TMPRSS13, ADGRL1,
RELN, TRPM4, OSM, ARFGEF3, HERPUD2, SLIT3, LRP2, POU2F2, MORC2, MAGI3, PRKCQ, TRO, SDHAF3, PRB4, ZNF646, USP48, GZMA, AOX1, EPHB1, CDH17, OR1D5, POU3F4, DOP1B, QRICH2, HP1BP3,
PDE4DIP, CCDC14, ATP13A1, CDR1, KRT8P11, CBX7, THSD4, RAB19, DUSP18, ESYT1, GSE1, OR10Z1, FSD1L, ERCC6L, GRAMD1B, TG, SP110, FGF10, TMEM41A, MAGEE2, DENND4C, VPS29, FASN, GGH, IMP4,
MEP1B, RNASE4, ABCG2, USP25, TERT, PRR14L, ZSCAN5DP, SYNPO2, CASP5, SEMA6B, SLAMF1, GPR171, GNA14, N4BP2L2, AHNAK2, HLA-C, SEMA3D, LILRA4, POTEJ, APPL2, ERC1, ARHGEF6, UGT1A7, PAX4, ACAT1,
SEC63, TACC3, BEST2, NAA35, PALM2AKAP2, KCNIP2, ZNF208, GRHL3, WHRN, HPSE, NCAPD3, GRIPAP1, GZMH, THAP8, CD47, OMP, MUC2, SHROOM2, THBS1, RAMP1, DMAP1, PLCL1, F8, SLCO2A1, SNAPC4,
ZNF80, DBH, RALGDS, PC, PRMT7, SLIT2, ADAMTS20, PDZRN4, PARD3, ZC3H6, ERLIN1, DNAJB8, CPD, ZCCHC10, ZNF317, KIF20B, NEUROD6, BCAS1, SUN5, LILRA1, PLBD2, ADAMTS12, CETP, TSHZ1, COL19A1,
EGFLAM, STEAP2, TRIM16L, SLC7A8, HOXB5, USP39, ANKRD36, POTED, PKN2, POTEA, WWTR1, ACSM2A, PTPN1, GABRG2, LAMA2, PRPF8, KIF17, GPC3, KIFBP, SCN7A, OR7G2, AWAT2, SPATA31D1, CDK5RAP2, ZNF711,
CNKSR2, OR2M3, PDLIM5, WDR44, FYB1, CCDC22, SYNGR1, VTN, NACA, ZNF676, IL13RA2, FLYWCH1, MGA, PI4KA, GUCY2F, FGGY, ST6GALNAC6, AVPR1A, NLRP5, AKR1C4, PEX16, AP3B2, FAM178B, GPR32, NTRK3,
RPIA, EXPH5, TBC1D15, TTBK1, ITGA5, SFSWAP, SEMA5B, CEP135, GNE, PPHLN1, RPS15A, IGDCC3, ADGRD1, NTNG1, CPT1C, GABRA6, NFKBIE, WBP1, APBA3, TNFRSF10C, KRTAP5-5, PTGR3, RP1L1, SACS, CPN1,
LHX8, PRDM16, MBTPS1, PLEKHG3, PRKDC, CLDN3, PRSS2, SEC23IP, SLC39A10, FRG2B, YEATS2, NDUFS6, RCCD1, NAV3, ADGRV1, UBR2, FBXO6, PF4, SLC61A1, EHHADH, RBM12B, MUC12, SSC5D, WDR64, AFG1L,
TYW1, SPATA31D4, PCDH19, OBI1, FAT4, IL4R, MX1, ZNF398, LRCH2, KRTAP5-4, BMPR1A, SPSB1, REV3L, ZFYVE9, ATP7A, ZNF541, DNAH7, SAFB2, POLE, ABCD2, LINGO4, DNAH14, NCAN, ACSF2, AP3B1,
SLITRK2, FAM135B, ADAMTS13, MSN, KRT7, SLC38A10, SSH3, NAE1, LRRC8C, PARVB, AKAP6, ZNF25, PHOX2B, UTS2, RPS4XP21, RB1, SPATA7, NDUFB6, TULP4, OR7C1, MUC5AC, WDHD1, PRRX1, CRYBG2, TRIM28,
MPO, NUB1, UGGT1, PPP2R3C, SLC16A12, TRPM6, BRWD3, LIPM, STIM2, CLCN1, MDC1, SEC24B, KLHL20, CPAMD8, SEC62, DPP4, MAGEA11, TMEM37, SCN4A, UBASH3A, KDM5C, BMPER, ATP13A3, TFAM, OR4Q3,
RYR1, OBSCN, PPRC1, AKAP8L, CCDC175, BRCC3, TCIRG1, OR10A3, CCP110, HOXB6, ZDHHC9, DNAH9, ALS2CL, COL4A4, SAP30BP, DUSP22, KIF3B, CACNA1F, RTL9, DMD, LZTS2, TENM4, ADAMTS7, IREB2, PIDD1,
OTULINL, FBXO40, FNDC3B, VWA8, GLI2, SPTA1, SPARCL1, EXOC4, GRID1, APEX2, RIMS2, NECTIN4, TNIP3, CTSH, ASXL3, TTLL10, ANK1, SLC12A1, SMYD1, FMN1, DYNC1H1, LAMTOR2, GLIS3, ZNF786, PPL,
VWA5B1, TNKS, RASA1, RYR2, FOXG1, LEPR, UCK1, ADGRL3, GBP5, MIA3, PSKH1, SUPT3H, MASP1, KMT5A, HDAC4, SYT16, PCNX1, TMEM214, SLAIN1, FCN2, ERICH6B, ASTN1, NPSR1, OR1A1, NCKAP5L,
LILRA6, SLC25A31, ZNF69, MED13, PGRMC1, KRT6B, SYNE1, CLCA2, PJA1, ASIC5, NSMCE4A, INTS4, NBEA, GLIPR1L2, LAX1, CLCA4, ZNF318, GRB14, HGS, LAG3, APOOL, KLHL17, CPNE7, GLP2R, TNPO2,
WIF1, ADARB1, CCDC154, RLN1, CECR2, STK36, SACK1B, DCHS2, POTEH, KLRC3, DNAH2, SLC12A8, GABRA4, OR10G8, FHL1, ALOX12, OTUD7B, EPPK1, TMEM131L, SNX4, TREML2, FBF1, KIF14, EPB41L1, INSM2,
ZNF257, NOTCH1, EPB41L3, KRTAP10-7, ZNF730, CSMD3, MYOG, DOK4, CDC7, C5, DNAH3, MYO7A, FCGBP, WDR11, SIRPG, DSG1, SLC35G1, FOXD4L1, UGT2B7, NHERF4, CABP1, PIP4K2A, CCT6B, GPR101, DGKE,
CLPB, TENM1, SCRIB, TBL3, TMEM119, SMARCD2, SH3KBP1, SERPINA9, ARB2A, GSPT2, PTPN14, DYDC2, FLNA, LYSMD3, PHF19, CUBN, TMTC4, MTF1, OR51E1, PCDH15, KRT84, ERO1B, NEK6, MYBPC1, TANGO6,
VWF, METTL8, IQCE, SMPDL3B, SAXO6, SOX3, AHCYL2, DLGAP5, CTSF, NRXN2, PRB1, UGP2, ZXDA, AEN, LAMA1, HUWE1, AGXT2, USP3, NEXN, SLC5A2, COL11A1, PCDHAC2, DIAPH1, EN1, TRIM42,
DDX4, THAP10, DNAJB14, CHD1, ZNF609, MRPL3, EXOC3, MAGIX, GNB5, NCOA6, OR51I1, GRAMD1C, COL27A1, DPYD, GRSF1, PRDM2, EPC2, RIGI, INO80B, NOC2L, PCF11, CSF1, ATG9B, MED12, AMIGO2,
ZNF638, ZNF555, NTMT2, SLAMF8, SPEN, TRAPPC9, TCHH, JAGN1, MAP10, B3GNT7, TTF2, XPO4, MARCHF10, SI, MSANTD3, LBR, BRINP3, PLA2G12B, F5, PADI3, CGN, LAIR1, ZNF142, CSPG4, IGSF21,
CLEC1A, IL33R, CHIT1, ZNF273, SPINK6, SIPA1L1, CA10, HNF1A, NOL11, USP2, SMG5, UBA52, TARS2, KCNV1, CHRNA2, ANKHD1, OR52K1, RPL13, PDE4A, STX2, FETUB, TMEM132C, ARHGEF15, TINF2, AADACL4,
CCDC62, TTN, ACR, ALDH1L1, CAVIN3, CHMP2A, STAB2, SMG1, PLCE1, LILRB1, EPHA5, CST1, DCDC2C, RTN1, PLOD2, IL18RAP, WARS2, WIPF1, COL6A1, CMTR2, MYH2, AMER3, NXT2, NUDT4, ADAMTSL3,
ABCA7, ST3GAL5, SLIT1, AZU1, APBB2, ADAMTSL2, WNK3, TAS2R7, PODXL2, ADGRG4, ADCY2, RANBP3, MARS2, SAMD3, LEKR1, MYF5, PHF8, MUC16, MYH13, TET3, CDH24, ZZEF1, GAL3ST3, SLC41A1, DNM2,
ADCK1, TACC2, OCA2, ABCC10, CPT1B, ITGA1, TNXB, HSPA12B, KCTD16, GGT2P, TRPV6, KCNA5, IGHV1OR21-1, TPTE, GH2, TMEM106C, KALRN, VEPH1, PTPN6, TAF7L, ZNF878, ACP5, ARHGAP36, TMEM181, SNAP91,
ATP11A
